Relations of Homo sapiens RAB3D in curated interaction databases, through Pathway Commons

RAB3D interacts with AKT1 (HPRD) [PMID 11903042]; AKT2 (HPRD) [PMID 11903042]; ANLN (BioGRID) [PMID 31586073]; AP1M2 (BioGRID) [PMID 21163940]; APP (BioGRID) [PMID 21832049]; ARFGEF1 (HPRD) [PMID 7532276]; ATG16L1 (BioGRID) [PMID 18448665]; ATXN7 (BioGRID) [PMID 35271311]; CCR1 (BioGRID) [PMID 33961781]; CD177 (IntAct) [PMID 21193407]; CDC34 (BioGRID) [PMID 29564676]; CEP55 (IntAct/BioGRID) [PMID 21163940]; CFTR (IntAct) [PMID 36012204]; CHM (HPRD) [PMID 10022613]; CHMP4B (BioGRID) [PMID 31586073]; CYLD (BioGRID) [PMID 27591049]; CYP2C9 (IntAct/BioGRID) [PMID 21163940]; GOLM1 (IntAct) [PMID 27569582]; HEXIM1 (BioGRID) [PMID 29845934]; KIF14 (BioGRID) [PMID 31586073]; KIF23 (BioGRID) [PMID 31586073]; MAPT (IntAct) [PMID 35063084]; MAST1 (IntAct/BioGRID) [PMID 21163940]; MBNL1 (BioGRID) [PMID 33961781]; NCAPD3 (IntAct) [PMID 29028794].
RAB3D interacts with NCLN (BioGRID) [PMID 35271311]; PINK1 (BioGRID) [PMID 33961781]; PPP2R2B (BioGRID) [PMID 33961781]; RAB3A (BioGRID) [PMID 35271311]; RAB3IP (IntAct/BioGRID) [PMID 32296183]; RABIF (IntAct/BioGRID) [PMID 32296183]; RASGRP1 (BioGRID) [PMID 35271311]; RIMS2 (HPRD) [PMID 12578829]; RNF32 (BioGRID) [PMID 21163940]; RPH3AL (HPRD) [PMID 12578829]; SYTL4 (IntAct/BioGRID) [PMID 32296183]; USP53 (BioGRID) [PMID 35654790]; VRTN (IntAct/BioGRID) [PMID 32296183].